Organism: Homo sapiens
Source: DSigDB
Evidence: PubChem bioassay activity

Targets (23):
- APAF1 (apoptotic peptidase activating factor 1)
- FASN (fatty acid synthase)
- DNMT1 (DNA methyltransferase 1)
- PLA2G7 (phospholipase A2 group VII)
- TDP1 (tyrosyl-DNA phosphodiesterase 1): Potency 2.9093 uM; Potency 4.6109 uM
- MDM4 (MDM4 regulator of p53)
- POLB (DNA polymerase beta): Potency 19.9526 uM
- PABPC1 (poly(A) binding protein cytoplasmic 1)
- MDM2 (MDM2 proto-oncogene)
- TNFRSF10B (TNF receptor superfamily member 10b)
- ATXN2 (ataxin 2): Potency 10.0 uM
- GMNN (geminin DNA replication inhibitor): Potency 5.1735 uM
- BAZ2B (bromodomain adjacent to zinc finger domain 2B): Potency 35.4813 uM
- EIF4H (eukaryotic translation initiation factor 4H)
- GAPDH (glyceraldehyde-3-phosphate dehydrogenase)
- POLK (DNA polymerase kappa): Potency 79.4328 uM
- POLH (DNA polymerase eta): Potency 28.1838 uM
- MAP4K2 (mitogen-activated protein kinase kinase kinase kinase 2)
- USP1 (ubiquitin specific peptidase 1): Potency 28.1838 uM
- PAFAH2 (platelet activating factor acetylhydrolase 2)
- LYPLA2 (lysophospholipase 2)
- GSTO1 (glutathione S-transferase omega 1)
- MAPT (microtubule associated protein tau): Potency 1.9953 uM

Compound: Tanshinone I
